Disease: MYH-9 related disease
Species: Homo sapiens
Database: Rat Genome Database disease ontology annotations
Description: A blood platelet disease that has material basis in mutations in the MYH9 gene. It is characterized by thrombocytopenia, enlarged platelets, sensorineural hearing loss and presenile cataract.
Identifier: DOID:0060651
Synonyms: Alport syndrome with leukocyte inclusions and macrothrombocytopenia; Alport syndrome with macrothrombocytopenia; APSM; autosomal dominant MYH9 spectrum disorders; BDPLT6; bleeding disorder, platelet-type, 6
Parent terms: is a sensorineural hearing loss; is a thrombocytopenia; is a blood platelet disease
Child terms with annotated genes: autosomal dominant nonsyndromic deafness 17 (1)
Evidence codes: EXP inferred from experiment; IAGP association of genotype and phenotype; IEP expression pattern; ISO sequence orthology; ISS sequence or structural similarity

Genes annotated directly (3):
- NF1 (neurofibromin 1): IAGP from ClinVar PMID:25074460
- TUBB1 (tubulin beta 1 class VI): IAGP from ClinVar PMID:25741868
- MYH9 (myosin heavy chain 9): EXP from CTD PMID:10973259; EXP from CTD PMID:12621333; IAGP from ClinVar; 30 more
